Organism: Xenopus laevis
Source: Alliance of Genome Resources disease annotations
Evidence codes: IEA electronic annotation

Associated genes (1):
- acads.L: implicated via orthology, IEA based on ACADS (Hsa)

Disease: short chain acyl-CoA dehydrogenase deficiency
A lipid metabolism disorder that is characterized by deficiency of the enzyme short chain acyl-CoA dehydrogenase that results in the inability to convert short chain fatty acids.
Identifier: DOID:0080154
Synonyms: ACADSD; ACADS deficiency; Acyl-Coa dehydrogenase, short-chain, deficiency of; Deficiency of Butyryl-Coa Dehydrogenase; Lipid-Storage Myopathy Secondary to Short-Chain Acyl-Coa Dehydrogenase Deficiency; SCADD
Parent terms: is a lipid metabolism disorder
